Compounds and their targets, DrugCentral
Organism: Magnetospirillum gryphiswaldense

lenalidomide: Cereblon isoform 4 (A4TVL0; pKi 5.51; unclassified)
lenalidomide: Cereblon isoform 4 (A4TVL0; pKi 5.51; unclassified)
pomalidomide: Cereblon isoform 4 (A4TVL0; pKi 6.1; unclassified)
pomalidomide: Cereblon isoform 4 (A4TVL0; pKi 6.1; unclassified)
succinimide: Cereblon isoform 4 (A4TVL0; pKi 5.37; unclassified)
thalidomide: Cereblon isoform 4 (A4TVL0; pKi 5.36; unclassified)
